GO term: protein-containing complex stabilizing activity
Species: Aspergillus nidulans FGSC A4
Database: Gene Ontology annotations
Description: A molecular function that involves direct binding to one of the subunits of a protein-containing complex, thus preventing an interaction with a factor that would promote dissociation of the complex.
Identifier: GO:0140777
Parent terms: is a molecular_function
Aspect: molecular function
Evidence codes: IBA biological aspect of ancestor

Genes annotated directly (1):
- ANIA_03758 (ATP11 family protein): enables, IBA
